OTOF
Homo sapiens, miEAA, miRTarBase mature

microRNAs (6):
hsa-miR-1184 hsa-miR-4267 hsa-miR-4640-5p hsa-miR-4726-5p hsa-miR-6736-3p hsa-miR-7977
